GO term: type 5 metabotropic glutamate receptor binding
Species: Homo sapiens
Database: Gene Ontology annotations
Description: Binding to a type 5 metabotropic glutamate receptor.
Identifier: GO:0031802
Parent terms: is a G protein-coupled glutamate receptor binding
Aspect: molecular function
Evidence codes: IDA direct assay; IEA electronic annotation; ISS sequence or structural similarity

Genes annotated directly (4):
- ADORA2A (adenosine A2a receptor): enables, IEA
- FYN (FYN proto-oncogene, Src family tyrosine kinase): enables, ISS; IEA
- NECAB2 (N-terminal EF-hand calcium binding protein 2): enables, IDA PMID:19694902
- PRNP (prion protein (Kanno blood group)): enables, ISS (occurs in brain); IEA
